Signature: Lung_Olaussen09_20genes
Species: Homo sapiens
Database: GeneSigDB
Description: Table 2. Selected examples (see complete list in Supplementary Table S2) of the differential transcriptional effects in A549 cells promoted by single or combined treatments of pazopanib and lapatinib The values are given in percent gene expression as compared to expression in untreated control cells.
Tissue: Lung
Study organism: Human
Platform: Agilent_HumanGenome
Source paper: PMID 19749798, Table21

Genes (19):
AC109322.3, CDADC1, CDH4, CLDN12, EGFR, EGR1, IFNAR2, MET, MON2, PHLDA1, PRDM1, RHOT1, SLC16A6, TP53, VCPIP1, VPS13B, ZC3H13, ZNF19, ZNF507
